# inositol phosphate metabolic process

Organism: Gallus gallus
Source: Gene Ontology annotations
Aspect: biological process
Evidence codes: IEA electronic annotation

The chemical reactions and pathways involving inositol phosphate, 1,2,3,4,5,6-cyclohexanehexol, with one or more phosphate groups attached.

Genes annotated directly (1):
- IP6K2 (inositol hexakisphosphate kinase 2): involved in, IEA

Further genes annotated to more specific terms (10):
- A0A8V0Y8Z7
- IP6K1 (inositol hexakisphosphate kinase 1)
- IP6K3 (inositol hexakisphosphate kinase 3)
- IPPK (inositol-pentakisphosphate 2-kinase)
- ITPK1 (inositol-tetrakisphosphate 1-kinase)
- ITPKA (inositol-trisphosphate 3-kinase A)
- ITPKC (inositol-trisphosphate 3-kinase C)
- NUDT4 (nudix hydrolase 4)
- PPIP5K1 (diphosphoinositol pentakisphosphate kinase 1)
- PPIP5K2 (diphosphoinositol pentakisphosphate kinase 2)

Identifier: GO:0043647
Synonyms: inositol phosphate metabolism
Parent terms: is a organophosphate metabolic process; is a polyol metabolic process
Child terms with annotated genes: inositol trisphosphate metabolic process (3); inositol phosphate biosynthetic process (9); diphosphoinositol polyphosphate metabolic process (1); inositol phosphate catabolic process (1)
